Organism: Caenorhabditis elegans
Source: WormEnrichr library GO Molecular Function AutoRIF Predicted zscore
Set type: genes predicted for the term from their co-expression with genes already linked to it

Genes (200):
abts-3, acy-1, aex-3, apa-2, arcp-1, atgp-1, B0198.3, bam-2, bug-1, C03H5.6, C29H12.6, cab-1, camt-1, ccb-1, cdh-1, cdka-1, cest-19, cfi-1, cha-1, che-3, ckr-2, clip-1, cmk-1, cpna-5, ctbp-1,
daf-19, daf-3, daf-5, ddr-2, dep-1, dgk-1, dgk-3, dgk-5, DH11.5, dip-2, dmsr-8, dop-5, dyn-1, eat-4, egl-10, egl-19, egl-2, egl-30, egl-8, ephx-1, exc-7, F10E7.9, F25F8.1, F26F12.3, F28C1.3,
F28E10.1, F32B5.7, F54C8.6, F54E4.3, F54G2.1, fln-2, fmil-1, frm-3, frm-8, gar-2, gbb-1, gfrl-1, gid-2, glb-25, glc-3, gogo-1, gpa-7, gpb-1, gpcp-1, grk-2, H10E21.5, H11E01.3, hda-4, hif-1, hlb-1,
hlh-30, ida-1, ilcr-1, inx-1, jac-1, jip-1, jnk-1, jph-1, K05F1.6, K09F5.6, kcnl-1, kin-2, klc-2, klp-4, kvs-3, lad-2, ldb-1, lev-10, lgc-39, lin-14, lin-59, lrch-1, M02E1.1, M03C11.1, madd-2,
madd-4, magi-1, mapk-15, marc-5, max-1, mfsd-6, mgl-3, mig-39, miz-1, mpz-1, ncx-4, nep-11, nep-21, nhr-1, nlr-1, nrsn-1, nrx-1, olrn-1, par-1, pde-1, pde-3, pitp-1, plc-1, plx-2, prhg-1,
ptl-1, ptp-1, ptp-3, qui-1, R04E5.8, rbf-1, rgs-6, rhgf-1, rig-1, rig-3, rimb-1, rpm-1, rpy-1, sad-1, seb-3, shn-1, sipa-1, slo-1, sma-9, spc-1, sul-2, sup-37, syd-1, syg-1, syg-2,
T28D6.4, T28D6.5, tax-6, tba-5, tbc-8, toe-4, tom-1, tpa-1, trk-1, trp-2, tub-2, twk-2, ubc-17, unc-1, unc-10, unc-103, unc-104, unc-13, unc-14, unc-16, unc-18, unc-2, unc-33, unc-36, unc-41,
unc-43, unc-44, unc-51, unc-53, unc-64, unc-7, unc-70, unc-73, unc-79, unc-80, unc-9, W03G11.4, W05H12.1, wdfy-3, Y39G10AR.11, Y43F8C.3, Y54G2A.26, Y64G10A.7, Y73F8A.5, zag-1, zfh-2, zfp-1, ZK265.7, ZK287.1, zoo-1

Gene set: GTP binding (GO:0005525)
